GO term: coniferyl-alcohol dehydrogenase activity
Species: Arabidopsis thaliana
Database: Gene Ontology annotations
Description: Catalysis of the reaction: coniferyl alcohol + NADP+ = coniferyl aldehyde + NADPH.
Identifier: GO:0050268
Parent terms: is a oxidoreductase activity, acting on the CH-OH group of donors, NAD or NADP as acceptor
Aspect: molecular function
Evidence codes: EXP inferred from experiment; IBA biological aspect of ancestor; IDA direct assay; IEA electronic annotation; ISS sequence or structural similarity

Genes annotated directly (11):
- AT1G30760 (FAD-binding Berberine family protein): enables, IDA PMID:26037923; IBA
- AT5G44380 (FAD-binding Berberine family protein): enables, IBA
- AT5G44390 (FAD-binding Berberine family protein): enables, IBA
- AT5G44400 (FAD-binding Berberine family protein): enables, IBA
- ATCAD4 (GroES-like zinc-binding alcohol dehydrogenase family protein): enables, EXP PMID:14745009; IEA
- CAD1: enables, ISS; IEA
- CAD2 (cinnamyl alcohol dehydrogenase homolog 2): enables, EXP PMID:14745009; IEA
- CAD3 (cinnamyl alcohol dehydrogenase homolog 3): enables, EXP PMID:14745009; IEA
- CAD5 (cinnamyl alcohol dehydrogenase 5): enables, EXP PMID:14745009; IEA
- CAD6 (cinnamyl alcohol dehydrogenase 6): enables, ISS; IEA
- MEE23 (FAD-binding Berberine family protein): enables, IDA PMID:26037923; IBA
